# Protein S Deficiency

Organism: Homo sapiens
Source: Harmonizome dataset DisGeNET Gene-Disease Associations
Set type: disease
Association: gene-disease associations curated from genetic association studies
Measurement: genetic association by data aggregation from genome-wide association and other genetic association studies

Genes (17):
F2, MTHFR, COX8A, GLA, TFPI, PROS1, LPA, VWF, PSD, SERPINC1, ATXN3, C4BPB, PLG, SERPINE1, F5, C4BPA, PROC

Link: https://www.disgenet.org/browser/0/1/0/C0242666
